GO term: regulation of beta-glucan biosynthetic process
Species: Schizosaccharomyces pombe
Database: Gene Ontology annotations
Description: Any process that modulates the frequency, rate or extent of the chemical reactions and pathways relusting in the formation of beta-glucans.
Identifier: GO:0032951
Synonyms: regulation of beta-glucan anabolism; regulation of beta-glucan biosynthesis; regulation of beta-glucan formation; regulation of beta-glucan synthesis
Parent terms: is a regulation of glucan biosynthetic process; is a regulation of beta-glucan metabolic process
Regulates: regulates beta-glucan biosynthetic process
Child terms with annotated genes: regulation of (1->3)-beta-D-glucan biosynthetic process (7); regulation of fungal-type cell wall beta-glucan biosynthetic process (2)
Aspect: biological process
Evidence codes: IGI genetic interaction

Genes annotated directly (1):
- cdc42 (Rho family GTPase Cdc42): involved in, IGI with cwg2 PMID:8887550

Further genes annotated to more specific terms (7):
pck1, pck2, pkd2, rga5, rgf1, rgf2, rho1
